# complete atrioventricular septal defect

Organism: Mus musculus
Source: Mouse Genome Informatics, Mammalian Phenotype annotations of single-gene genotypes

a type of atrioventricular septal defect in which a single atrioventricular valve annulus, a common atrioventricular valve, and a defect of the inlet ventricular septum are observed; deficiency of the atrioventricular septum also results in the presence of a large primum atrial septal defect

Genes whose perturbation gives this phenotype (28):
- Arl6 (ADP-ribosylation factor-like 6): Arl6<tm2Vcs>/Arl6<tm2Vcs> PMID:27170093
- avc3: avc3/avc3 PMID:20511334
- b2b508Clo: b2b508Clo/b2b508Clo
- Cc2d2a (coiled-coil and C2 domain containing 2A): Cc2d2a<b2b1035Clo>/Cc2d2a<b2b1035Clo>
- Ccn1 (cellular communication network factor 1): Ccn1<tm1Lfl>/Ccn1<tm1Lfl> PMID:17023674; Ccn1<tm1Lfl>/Ccn1<+> PMID:17023674
- Cplane1 (ciliogenesis and planar polarity effector 1): Cplane1<b2b012Clo>/Cplane1<b2b012Clo>
- Dnah11 (dynein, axonemal, heavy chain 11): Dnah11<avc4>/Dnah11<avc4> PMID:20511334
- Dnah5 (dynein, axonemal, heavy chain 5): Dnah5<b2b601Clo>/Dnah5<b2b601Clo>
- Dync2h1 (dynein cytoplasmic 2 heavy chain 1): Dync2h1<b2b414Clo>/Dync2h1<b2b414Clo>
- Gata4 (GATA binding protein 4): Gata4<tm1Wtp>/Gata4<tm1Wtp> PMID:15464586
- Gdf1 (growth differentiation factor 1): Gdf1<tm1Sjl>/Gdf1<tm1Sjl> PMID:10700179
- Gpc3 (glypican 3): Gpc3<tm1Snd>/Y PMID:19733558
- Ift172 (intraflagellar transport 172): Ift172<avc1>/Ift172<avc1> PMID:20511334
- Lefty1 (left right determination factor 1): Lefty1<tm1Hmd>/Lefty1<tm1Hmd> PMID:9708731
- Lefty2 (left-right determination factor 2): Lefty2<tm2Hmd>/Lefty2<tm2Hmd> PMID:11703930
- Megf8 (multiple EGF-like-domains 8): Megf8<hlb611>/Megf8<hlb611> PMID:18043505; Megf8<b2b288Clo>/Megf8<b2b288Clo>
- Mks1 (MKS transition zone complex subunit 1): Mks1<avc6>/Mks1<avc6> PMID:20511334
- Pcsk5 (proprotein convertase subtilisin/kexin type 5): Pcsk5<b2b1549Clo>/Pcsk5<b2b1549Clo>
- Pds5b (PDS5 cohesin associated factor B): Pds5b<tm1Jmi>/Pds5b<tm1Jmi> PMID:17652350
- Plxnd1 (plexin D1): Plxnd1<b2b553Clo>/Plxnd1<b2b553Clo>
- Ptcra (pre T cell antigen receptor alpha): pta/pta PMID:15548583
- Rxra (retinoid X receptor alpha): Rxra<tm1Rev>/Rxra<tm1Rev> PMID:8823298
- Smarca4 (SWI/SNF related, matrix associated, actin dependent regulator of chromatin, subfamily a, member 4): Smarca4<b2b508.1Clo>/Smarca4<b2b508.1Clo>
- Srsf10 (serine and arginine-rich splicing factor 10): Srsf10<tm1Jalm>/Srsf10<tm1Jalm> PMID:19386262
- tga: tga/tga PMID:15548583
- Tgfb2 (transforming growth factor, beta 2): Tgfb2<tm1Doe>/Tgfb2<tm1Doe> PMID:11390347
- Tpbpa (trophoblast specific protein alpha): b2b1247Clo/b2b1247Clo
- Zfpm2 (zinc finger protein, multitype 2): Zfpm2<lil>/Zfpm2<lil> PMID:16103912; Zfpm2<tm1Jml>/Zfpm2<tm1Jml> PMID:10888889

Further genes annotated to more specific terms (3):
Cfc1, Ift25, b2b997Clo

Identifier: MP:0010413
Synonyms: common atrioventricular canal; complete atrioventricular canal defect; complete AVC; complete AVSD; complete common atrioventricular canal; complete common AV canal
Parent terms: is a atrioventricular septal defect
Child terms with annotated genes: balanced complete atrioventricular canal (1); unbalanced complete common atrioventricular canal (4)
